# hsa-miR-15a-5p (part 1 of 4)

Organism: Homo sapiens
Source: DIANA-TarBase v9

Targets supported by CLASH, HITS-CLIP, PAR-CLIP (2):
CCND2, CNN3

Targets supported by CLASH, HITS-CLIP, PAR-CLIP, qCLASH (2):
- AREG (amphiregulin)
- FBXO3 (F-box protein 3)

Targets supported by Chimeric fragments (3):
- PSMB3 (proteasome 20S subunit beta 3)
- HOXD10 (homeobox D10)
- STOX2 (storkhead box 2)

Targets supported by Chimeric fragments, HITS-CLIP (17):
- ZMYND11 (zinc finger MYND-type containing 11)
- CPSF2 (cleavage and polyadenylation specific factor 2)
- TMTC1 (transmembrane O-mannosyltransferase targeting cadherins 1)
- ZNF134 (zinc finger protein 134)
- CCNY (cyclin Y)
- GZF1 (GDNF inducible zinc finger protein 1)
- ERCC6 (ERCC excision repair 6, chromatin remodeling factor)
- BTAF1 (B-TFIID TATA-box binding protein associated factor 1)
- ASXL1 (ASXL transcriptional regulator 1)
- TCAF1 (TRPM8 channel associated factor 1)
- MATR3 (matrin 3)
- RNF152 (ring finger protein 152)
- UBE2F (ubiquitin conjugating enzyme E2 F (putative))
- YDJC (YdjC chitooligosaccharide deacetylase homolog)
- GID4 (GID complex subunit 4 homolog)
- RTCA (RNA 3'-terminal phosphate cyclase)
- FOXO1 (forkhead box O1)

Targets supported by Chimeric fragments, HITS-CLIP, Luciferase Reporter Assay, PAR-CLIP, Western Blot, qPCR (1):
- VEGFA (vascular endothelial growth factor A)

Targets supported by Chimeric fragments, HITS-CLIP, PAR-CLIP (90):
- ADCY6 (adenylate cyclase 6)
- ADNP (activity dependent neuroprotector homeobox)
- ARFGEF1 (ARF guanine nucleotide exchange factor 1)
- ARIH1 (ariadne RBR E3 ubiquitin protein ligase 1)
- ARL5B (ARF like GTPase 5B)
- ATG14 (autophagy related 14)
- ATL2 (atlastin GTPase 2)
- AXIN2 (axin 2)
- B3GNT2 (UDP-GlcNAc:betaGal beta-1,3-N-acetylglucosaminyltransferase 2)
- BTBD3 (BTB domain containing 3)
- CCDC97 (coiled-coil domain containing 97)
- CCT5 (chaperonin containing TCP1 subunit 5)
- CD2AP (CD2 associated protein)
- CDK12 (cyclin dependent kinase 12)
- CEP55 (centrosomal protein 55)
- CLPB (ClpB family mitochondrial disaggregase)
- CNNM2 (cyclin and CBS domain divalent metal cation transport mediator 2)
- COASY (Coenzyme A synthase)
- CPEB2 (cytoplasmic polyadenylation element binding protein 2)
- CPEB3 (cytoplasmic polyadenylation element binding protein 3)
- DCP1A (decapping mRNA 1A)
- DDAH1 (dimethylarginine dimethylaminohydrolase 1)
- DHX36 (DEAH-box helicase 36)
- DLD (dihydrolipoamide dehydrogenase)
- DSG2 (desmoglein 2)
- ELK4 (ETS transcription factor ELK4)
- EML4 (EMAP like 4)
- FAM120A (family with sequence similarity 120 member A)
- FAM171B (family with sequence similarity 171 member B)
- FANCM (FA complementation group M)
- FBXW7 (F-box and WD repeat domain containing 7)
- FEM1C (fem-1 homolog C)
- FRS2 (fibroblast growth factor receptor substrate 2)
- GABARAPL1 (GABA type A receptor associated protein like 1)
- GAN (gigaxonin)
- GARRE1 (granule associated Rac and RHOG effector 1)
- HOXA3 (homeobox A3)
- JARID2 (jumonji and AT-rich interaction domain containing 2)
- KIF22 (kinesin family member 22)
- KIF23 (kinesin family member 23)
- KLHL15 (kelch like family member 15)
- LAPTM4A (lysosomal protein transmembrane 4 alpha)
- LARS1 (leucyl-tRNA synthetase 1)
- LMO4 (LIM domain only 4)
- LSM11 (LSM11, U7 small nuclear RNA associated)
- MBNL1 (muscleblind like splicing regulator 1)
- NCAPD2 (non-SMC condensin I complex subunit D2)
- NIN (ninein)
- NRP1 (neuropilin 1)
- OGT (O-linked N-acetylglucosamine (GlcNAc) transferase)
- PBX1 (PBX homeobox 1)
- PCGF2 (polycomb group ring finger 2)
- PDK4 (pyruvate dehydrogenase kinase 4)
- PDXK (pyridoxal kinase)
- PNISR (PNN interacting serine and arginine rich protein)
- PPP4C (protein phosphatase 4 catalytic subunit)
- PPP4R3A (protein phosphatase 4 regulatory subunit 3A)
- PRKD3 (protein kinase D3)
- PTBP2 (polypyrimidine tract binding protein 2)
- RAB23 (RAB23, member RAS oncogene family)
- RAD23B (RAD23 nucleotide excision repair protein B)
- RBBP6 (RB binding protein 6, ubiquitin ligase)
- RBM12 (RNA binding motif protein 12)
- RBM42 (RNA binding motif protein 42)
- RFK (riboflavin kinase)
- RNF168 (ring finger protein 168)
- RPS14 (ribosomal protein S14)
- RUNX1T1 (RUNX1 partner transcriptional co-repressor 1)
- SALL1 (spalt like transcription factor 1)
- SCAF4 (SR-related CTD associated factor 4)
- SETX (senataxin)
- SHOC2 (SHOC2 leucine rich repeat scaffold protein)
- SLC25A36 (solute carrier family 25 member 36)
- SRSF1 (serine and arginine rich splicing factor 1)
- TCAIM (T cell activation inhibitor, mitochondrial)
- TENT4A (terminal nucleotidyltransferase 4A)
- TEX10 (testis expressed 10)
- TMEM135 (transmembrane protein 135)
- TMEM138 (transmembrane protein 138)
- TMEM268 (transmembrane protein 268)
- TNRC6C (trinucleotide repeat containing adaptor 6C)
- TRIM35 (tripartite motif containing 35)
- TRRAP (transformation/transcription domain associated protein)
- TSR1 (TSR1 ribosome maturation factor)
- UBE2J1 (ubiquitin conjugating enzyme E2 J1)
- UBN2 (ubinuclein 2)
- USP31 (ubiquitin specific peptidase 31)
- USP38 (ubiquitin specific peptidase 38)
- ZNF142 (zinc finger protein 142)
- ZNF264 (zinc finger protein 264)

Targets supported by Chimeric fragments, HITS-CLIP, PAR-CLIP, RNA-Seq (17):
DHX33, CDCA4, CYP26B1, TGOLN2, GNG12, SLC61A1, USP14, NOB1, BTRC, MTHFD2, GATAD2A, ZHX1, ZDHHC16, NAPG, SETD3, SNRPC, YWHAH

Targets supported by Chimeric fragments, HITS-CLIP, PAR-CLIP, RNA-Seq, qCLASH (7):
- ABL2 (ABL proto-oncogene 2, non-receptor tyrosine kinase)
- ENTREP3 (endosomal transmembrane epsin interactor 3)
- FGF2 (fibroblast growth factor 2)
- HIPK2 (homeodomain interacting protein kinase 2)
- KIF5B (kinesin family member 5B)
- SMIM13 (small integral membrane protein 13)
- SPRED1 (sprouty related EVH1 domain containing 1)

Targets supported by Chimeric fragments, HITS-CLIP, PAR-CLIP, qCLASH (21):
- ATAD5 (ATPase family AAA domain containing 5)
- CCT3 (chaperonin containing TCP1 subunit 3)
- CIC (capicua transcriptional repressor)
- DNAJA1 (DnaJ heat shock protein family (Hsp40) member A1)
- E2F3 (E2F transcription factor 3)
- H1-2 (H1.2 linker histone, cluster member)
- HDAC1 (histone deacetylase 1)
- INSIG1 (insulin induced gene 1)
- KLF10 (KLF transcription factor 10)
- METAP2 (methionyl aminopeptidase 2)
- MMD (monocyte to macrophage differentiation associated)
- NARF (nuclear prelamin A recognition factor)
- NUFIP2 (nuclear FMR1 interacting protein 2)
- SP1 (Sp1 transcription factor)
- TMED2 (transmembrane p24 trafficking protein 2)
- TRIAP1 (TP53 regulated inhibitor of apoptosis 1)
- TRIP11 (thyroid hormone receptor interactor 11)
- WEE1 (WEE1 G2 checkpoint kinase)
- ZNF275 (zinc finger protein 275)
- ZNF367 (zinc finger protein 367)
- ZNF622 (zinc finger protein 622)

Targets supported by Chimeric fragments, HITS-CLIP, qCLASH (1):
- EDEM1 (ER degradation enhancing alpha-mannosidase like protein 1)

Targets supported by Chimeric fragments, PAR-CLIP (13):
GCC1, GINS1, INO80C, KICS2, LYPLAL1, MED19, PLCL2, RPL27A, TAF7, TEX261, TMEM170A, ZMAT3, ZNF701

Targets supported by Chimeric fragments, PAR-CLIP, RNA-Seq (1):
ASNSD1

Targets supported by HITS-CLIP (5264):
PHYKPL, CYTL1, TMEM132D, CENPN, PRKAG2, EXOC6, ANOS1, TIMM8B, EGR4, NRP2, HHATL, GPT2, SH3GLB1, SERPINA3, HACD4, MORC3, OXNAD1, RPL12, ZNF804A, GFOD1, ROR1, TMEM35A, SCRG1, RALGAPA1, STAM2,
ZNF638, MDFIC, MRPL30, TASP1, ARHGAP28, TMOD2, MFN1, DHRS11, ASB5, IQCJ-SCHIP1, EXOSC9, UST, ZZZ3, APOBEC3B, DGKB, NCAM1, RPGRIP1, GABRG2, ATL1, B3GLCT, PRKCI, MRPL10, CKS1B, IFITM1, RABAC1,
NEB, KCNQ5, C1QB, WSCD2, METTL14, MEI1, FUT4, DTWD1, LACTB, RGS7BP, ENSG00000196826, HCCS, CHRNA10, ERO1B, IL13RA1, ERMARD, PLXNC1, MYBPC3, PARP14, ATP9B, NUP133, LZTFL1, ENSG00000285947, ALDOB, PPP1R3F,
B3GNT7, FRMPD3, NCEH1, GUCY1B1, AEBP1, TDRD5, TMEM80, ATRIP, SNURF, SCN3B, OTUB2, INMT-MINDY4, ADGRD1, BRINP3, ENSG00000131152, LYPD5, FBXW5, HRCT1, KCNT1, OSGIN2, PRPF4, FYN, PUS7L, PPARGC1B, MEF2B,
HCLS1, H2BC17, ARHGAP11A-SCG5, FSTL3, THADA, WWOX, GSTO2, DNAH6, ACTA1, BLTP3B, ATP8B1, FIGNL1, FAM217B, PDK2, ELAC1, DARS1, GJB1, DACH2, PCNA, ZMYND19, GRIN1, IQCN, ETFBKMT, TRIM37, PSMG1,
HECA, WNT11, TCF15, GMPR2, UBTD2, POP1, E2F6, GPR146, USB1, BBS2, ZNF34, ZNF568, TUBE1, CASTOR2, DIMT1, POLK, ENSG00000283563, ENSG00000284461, SLC7A14, MAMSTR, TIPE3, ZBTB42, B3GALNT1, PCDHGA10, SPTBN4,
MED18, TBCEL, SHB, LDB3, DDX10, ZBTB9, ARHGEF40, TOX, RO60, SLIT3, PITPNC1, HRH4, ELP5, TTC9, ZNF382, PCDHAC2, STEAP1, CAPN7, RGPD5, RGS17, GPR25, GPR17, DNAJC17, H2AC16, INTS3,
RGL1, SH3BGRL, WDR73, NGLY1, PHAF1, PPP2R2C, THBS2, ARSB, GTF3C3, LAMB1, KDR, TENT5C, TBX1, PRAF2, RAB2B, PCDH8, TRIM59-IFT80, GRAMD2A, MTHFD1L, SH3BP1, SLC35B4, LMBRD2, LRP11, SLC52A1, CRYGS,
PMS1, CA10, JAK1, SLC1A3, C5orf15, PTPMT1, TMEM121B, MAD2L2, OAZ2, HNRNPCL2, MBIP, ENSG00000283189, BDKRB2, TMEM62, CCDC180, HDGFL3, MANBA, PCDH18, DOK5, NUP107, CHAF1B, SPARCL1, MCM6, SLC10A5, KLHL32,
QPCT, ROBO2, FBXO24, NHP2, MYH7B, KCNK10, TRPC1, MYH10, SLC38A10, SLC25A26, MOAP1, GTF2B, SHTN1, CHRM2, ADAMTS1, PLEKHG4B, PRR5-ARHGAP8, ASIC3, CHM, KDM4D, GXYLT2, BCAT1, NEDD1, C2CD2L, FN3K,
TCEAL7, PDE2A, FAM114A1, NR2C2AP, CEACAM6, GTF3A, ENSG00000264324, CDON, ABCA5, RBM20, ATP8B3, PSMC1, HINFP, GNAI1, DDX20, TUFT1, MCC, SNTA1, CRELD2, ENSG00000285245, PDE7A, PORCN, TBC1D30, IPO11, LRIG3,
SPOCD1, NSG1, SIGLEC5, HIBADH, SLC5A10, TOR3A, ATP2B2, RWDD1, LDAF1, B3GALT2, GABRA3, ENSG00000288640, TMEM130, TGFB3, CSPG4, PRSS16, WASF3, KDM4A, ZNF780B, ERG, WNT6, TBC1D10A, HSF2, ANKRD36C, IFT80,
DOCK8, POLR2M, GYG2, DNAJA2, MED7, CERS4, TNXB, ENO2, ALK, ENSG00000269026, CECR2, GPR160, ATP6V0A1, FAH, INTU, LTA4H, SART3, SLC25A32, NRAP, ESPN, P3H1, IFNLR1, UBL5, PRORP, KANK3,
FAM237A, CCKBR, GNB5, CREB3L2, PLCB3, SLC38A3, DCHS2, RASA1, ALDH3B2, XPNPEP3, PPP1R7, TNFRSF19, CAMP, YTHDF3, DDX19A, AGT, ABHD18, AGMAT, MFNG, CDSN, IKZF3, SMCHD1, CCNH, CLVS2, GPR39,
PRDX6, DMRTA2, MMRN1, YEATS4, UEVLD, SRPX, LHFPL4, UPP1, COG2, CC2D2A, ITGB6, PADI2, SUGT1, TOPBP1, NUDT12, ENSG00000286239, PTAFR, SLC37A1, ZYG11B, IL24, CDHR4, NCKAP5, MFAP4, TUBG1, NSFL1C,
RNF113A, IRAK2, CCDC68, CRB2, LPAR2, TRIB2, PLP1, ENSG00000283761, PODN, NGF, SNX13, EPHA3, AOPEP, DGKH, CHADL, NUP98, NT5C2, SLC4A8, SF3B5, SIGLEC15, RFC2, CLIP4, TMEM278, PIK3R4, SHARPIN,
CCNA2, KIAA1217, PRSS12, FBXO42, GAS1, EIF4EBP2, BLTP1, VASH2, PKP4, G0S2, RPUSD1, PCDH11X, BRINP2, PDSS2, SLC46A3, BRSK2, GPR119, TTC39C, MAPK8IP1, COQ10B, FRMD6, GPR37, ZFP28, TPR, RAB32,
ZCCHC17, FIG4, PSD, ASRGL1, COL5A2, THOC6, UVSSA, FPR1, GSN, NUP93, TBX3, CHST1, CTPS2, STON2, ENSG00000255835, NTNG2, ACTL6B, MFRP, STEAP4, BMPR1B, IP6K3, CAMTA1, NAP1L4, THAP11, TAC3,
ECHDC1, NID1, TECRL, ADGRA1, PCYOX1L, ACHE, CCK, ALDH16A1, L3MBTL3, PLCD1, QRICH2, GRAMD2B, SLC43A2, LRRC55, SRP54, PCDHB2, ZFAT, ME3, ZNF226, TRERF1, SLC25A11, S100PBP, CYP2U1, NUTM2A, SLAIN1,
AZIN2, APBB2, CSNK1G1, DSC2, PIK3C3, DHODH, UBA2, SRPK2, TMEM179, FHL2, PCCA, GEMIN2, LSM7, RNF180, DCUN1D3, CAND2, ENSG00000258790, KLHL12, MITF, SYT1, MON2, RPH3AL, DAPK1, SCPEP1, MYLK,
SOX7, HGFAC, P4HA3, SRP68, ALKBH4, PDIA2, PRICKLE4, DHX57, ECI2, TMEM106B, OLA1, C1QL3, NUDT16, CSF2, FAM234B, TPTEP2-CSNK1E, POTEJ, CDK5RAP2, FBXL5, GEMIN7, GPRASP1, PEX14, PCDH11Y, ENSG00000272822, PIK3IP1,
ZNF839, PCDHGA3, TRAPPC11, AAGAB, STX5, RRP8, PRDM8, CDO1, MEF2C, TOP1, RILPL2, MYSM1, UBE3A, ACTR5, CFAP46, AC132217.2, DCC, TCFL5, DIABLO, TTN, SLC45A1, GRM2, ZNF485, OXR1, EZH2,
HNRNPA1L2, TBC1D19, ADCY9, SHPK, PEX2, SP5, CLIC4, ZBTB2, ANKS3, RNASE4, ZNF532, PPFIA2, MROH7-TTC4, TIGD3, DPY19L3, SPPL2A, LENG1, SCUBE3, C8orf82, AL590560.2, SUPT20H, ZNF710, ZFPL1, GDAP1, DISP2,
SIRT5, PECAM1, PSMC3, KLK6, HLF, MFSD1, BIN1, EEF1AKMT3, SPRY3, RASGRF2, GPSM3, RCC2, ZNF280B, RGPD2, ZMYM6, GBP7, ZNF322, PROM2, MRPL15, DDX6, CENPE, TIMM8A, EML1, UBE2NL, SNX21,
FMNL3, RSC1A1, SLC22A15, ITIH3, REEP2, SIX5, BCAS1, RASD2, CH25H, ALPK3, CCL8, ARMCX6, CELSR1, IFI6, MRPS27, HIGD2A, COLGALT2, MAP2K4, FGL1, UBE2L6, ESRRB, CDK13, TYMS, SVEP1, FRMD3,
HPSE, SNF8, HSD17B7, MAGED2, TMEM150A, NEDD8, PTGR2, GPX3, FAM124A, EIF2B3, HCN4, HPCAL4, TRPV4, SLC13A3, VAMP7, ENSG00000283977, SERP1, HS3ST4, GJA5, TRIM46, OXSM, LRRN3, RHOBTB1, BAG2, CPLX2,
RHOV, FOXN2, TMTC4, HSPD1, MRE11, SERPINB6, SFMBT1, DGKE, ZNF853, ZFAND3, ATP5MGL, BGN, ZC3H3, BORCS5, GPR155, MTIF2, ENSG00000288721, NIF3L1, SUPT3H, KRTAP1-5, MAFB, LYSMD2, PIN1, DUSP16, ACVR1C,
FAM131A, STIMATE-MUSTN1, SEPTIN7, WDR33, ADCY2, CCNC, SENP7, DAGLB, KLHL33, PKIB, KIF3A, ZNF652, RAE1, TIGD7, GAL3ST2, SLC5A1, ALMS1, GNPNAT1, H3-7, MAST4, NFATC3, ENPP1, HOMER1, MAN1A1, NDUFS5,
WDR17, CTAGE8, ATCAY, ARHGAP6, DGLUCY, TRMT61A, MASTL, PPP1R3B, PGPEP1, MRC2, WNK3, CCDC159, GDA, STAC2, TRIM7, PARVB, TGDS, GLB1, COG7, NDUFA5, PDCD7, INS-IGF2, FLT1, TIPE2, ENSG00000288258,
MEIS1, SEMA4C, ENSG00000267303, ASPNAT, GBP2, CEP170, NBPF9, ETNPPL, RNF128, WNT10B, FGF1, NOTCH2NLC, DNAH11, ZNF234, SDR16C5, RTEL1-TNFRSF6B, ALKBH6, CCDC88A, PROX1, MTM1, CD24, LIN52, ACOT13, TMEM161A, SLC37A3,
KATNB1, HCN2, PCDHB9, LTV1, ARRDC2, STXBP6, SMIM18, FER1L6, DOC2B, RPRM, CNTN5, RAD51, RRP1, ITIH4, PDGFB, RCOR2, SLC32A1, GLB1L2, NIPAL3, MSX2, ENSG00000287725, IQCE, UNK, AKR1C1, NAPB,
BOP1, ULK2, TMOD1, RAB38, TTC1, CHMP1B, WDR55, LIN54, GFRA2, MED22, ALDH1A1, STK39, MAP1LC3A, ME2, UNC5C, TRPV2, ZNF333, PRSS2, SET, NTNG1, WIPF1, NRM, CSRP3, GPR37L1, MRPL16,
HMGCLL1, C6orf141, ITGA2B, SNX7, H3C14, MSH5, KCNIP4, KLHL27, LRBA, USP28, TRAK2, PYGM, ENSG00000249319, HPCA, UCHL5, DMD, FOXQ1, PCNX4, STX16-NPEPL1, TBC1D9, VHL, KCNJ4, EGR3, SRRM4, ACAP2,
TEC, PHF8, MECR, OLFM3, EIF3J, TXNDC9, ACER3, EIF4E3, SQLE, ZNF43, KCNMA1, BRIP1, BPGM, ADCYAP1R1, TMCC3, ENSG00000287856, ENSG00000282218, TMEM237, OGFRL1, ADAM22, CA9, RFC1, PHKB, ENSG00000288636, CTNS,
ENSG00000258653, R3HDM1, PRICKLE3, TMEM254, ENSG00000285542, TNFRSF10C, SCP2, KCNA4, CACNG4, SANBR, TSPAN2, PGAP3, DDX51, ZNF750, DGAT1, H2BC6, XRCC2, IDH2, CTTN, PPP2R3C, FBXO17, CHKA, ERICH3, DZIP1, LRP4,
KLK4, PLCL1, ENSG00000285827, CSRNP3, CENPL, SAPCD2, PCDHGA4, B3GAT2, ERMN, CNDP2, MIA-RAB4B, MBTPS1, CCDC125, CACNA1A, NIPSNAP3A, PRPF38A, TMEM271, YJEFN3, ZNF521, DNAJC1, CEP85L, SS18, WNT7A, GRIN3A, LPCAT2,
EXTL2, MPPE1, GRTP1, SCCPDH, SMYD4, PMVK, SLC6A4, GRHL3, SCUBE2, TTLL7, CYP4X1, GRIA2, AASDH, RBM34, TRO, SNAP91, FHL1, PCGF1, ENSG00000249240, DNHD1, KCNJ6, RAPGEF5, TMDD1, CLIC5, ANKRD61,
ZNF84, STK32B, SLC7A3, MCM10, THSD8, ADCY4, SOWAHA, FGF14, ACAD9, MRPL52, RNASEH2B, NEK7, GABRA1, NME3, PDZD11, PROSER3, THSD7A, TTC21B, KCNC2, CCNDBP1, ZNF512, RSPO2, NUDT4, SCN9A, PSMC2,
GEMIN8, LHX4, SCRN1, SLC2A4, MBOAT2, DDX17, B3GALT5, REG3A, KCNJ9, AP4B1, DGCR8, YPEL3, ZDBF2, MAP9, KDM4B, MFGE8, MPND, WSCD1, KCNJ8, TMEM276, OBSL1, ARNT2, TMED1, TENM1, FAM185A,
CNTN3, ALG6, CNTNAP2, PTPDC1, HDHD3, JAM3, ENSG00000267179, STARD13, GNA15, DNER, C1orf198, PDHA1, GIGYF2, RPAP2, YPEL1, LTB4R2, KIAA0513, QTMAN, LINGO3, ENSG00000273734, HOOK3, PLCD4, INIP, LHFPL2, ETV1,
MYZAP, VWC2, CLDN5, PCDHA2, EFEMP2, NSMCE1, SVOP, PELI1, OLIG1, DBP, ZFAND4, ACTN2, TLN2, POTEF, PROSER2, PACSIN1, KBTBD7, PLD2, CRELD1, STARD8, SHH, DNAH7, TEK, SLC27A2, OLFM1,
DHRSX, DPH1, NFKBIZ, EHD4, NELL2, ACSS1, CHRDL1, CLASP2, INSM1, LOC128092252, TMEM59L, LRRC32, ENSG00000260170, DPF1, VPS36, SNCA, PABPC3, RAB3IP, ENSG00000267228, ENSG00000261459, SYNM, RPS19, C3orf52, U2AF1, ECM1,
NCOA4, PLVAP, NLRP2, CPNE2, ZNF416, FGFR2, ZMAT4, TNFRSF25, CROT, MSS51, SSH3, DUSP3, GABRA2, FAHD1, ALX4, CATIP, PARS2, PCDHB4, LYSMD3, RIOX2, SORBS2, MAML2, HNRNPF, MEGF11, UBAP2,
PARD3, RPS6KA2, NMRK2, PTGR3, KDM4C, SLC29A4, OPHN1, RHOJ, ELOVL7, ADAT1, RHNO1, ANKRD29, ALDH1L1, PLXDC2, FAM43B, FLRT3, KLHL8, SLC10A4, TBC1D1, B4GALT4, SACK1D, SEPT5-GP1BB, DERPC, ISL1, KIF17,
SLC22A3, SH2D3C, FAM78B, ATP6V1F, ACAD10, ARPC1A, PAK5, CNTFR, SLA, CNTNAP5, RPP25L, WDPCP, KHDRBS3, YES1, DGKI, BCL6B, ELAVL2, PRKG1, ZNF22, HERC3, KCNH7, UCHL1, GRM8, SPMIP6, APEX1,
PGAP1, PDE1A, RAMP3, GOLGA8H, ZNF414, TMEM255B, UTP11, SMPD3, MALT1, CDYL2, ANKRD63, GP1BB, ORC1, UBE2H, ZBTB14, EFNA4, NUP210L, HEBP2, GDF11, DNAJC11, ARAP2, IL34, SCD5, ABCB9, ZNF892,
ODF2L, DTX3, HLCS, VPS8, RILPL1, HERC6, HDAC9, DRD1, LRRN4, ODR4, BCL2L2-PABPN1, ENSG00000285779, SLC31A2, STRAP, CTTNBP2NL, RAB39A, PITHD1, BAK1, QSOX2, PPP1R14B, MYL6, GINS2, PRR15, TPRG1, ENSG00000268193,
SLC25A16, INTS12, FASTKD3, AURKC, FIP1L1, BAG5, KATNAL2, SRR, C1orf50, IRX4, CHRM3, PDE10A, CLPTM1L, ZCCHC4, PDGFRL, SPAG9, GLMP, DOCK4, ENSG00000285953, VARS2, IPCEF1, TRIM45, TP53RK, CNKSR2, KDM1B,
KALRN, LAPTM5, LEPR, ACSM2A, RPA4, TRAPPC2B, ADAM28, ORAI2, IKZF1, AMOT, HMGB1, GBP4, PDIA3, B3GALNT2, MMAA, FBXO33, RBBP7, ENSG00000288725, ENSG00000272916, C2CD5, HHIP, TMEM236, WDR54, LIPH, PTPN5,
CENATAC, SLC38A6, ZFP41, MED30, ABCB7, CLEC9A, TF, ZSCAN10, CRYL1, MYRIP, CCL7, SERINC5, CHCHD7, MTA3, RSAD2, SLC2A8, SLC1A2, H2AC7, ASCC2, LGR4, CIBAR1, PRMT5, IFNAR2-IL10RB, SDF2L1, SETD6,
MTMR7, ARLN, EME1, SEPTIN4, LYPD1, MRPS9, SLC27A3, SLC30A3, SRXN1, C19orf25, ORM1, BTD, UQCC1, HES5, NPM2, BCKDHA, DBNL, ADAMTS19, ENSG00000289694, KCND3, OVCH1, TMEM140, NOAZFP, PIK3R3, RBBP4,
MEX3B, XRCC1, ABCC8, ADAMTS4, PCDHB14, GLIS1, MAPRE3, UBXN10, PDIA4, PCYT2, CRISPLD2, RASIP1, PLCG1, WNT5B, SNN, UBE3B, HEXIM1, TPPP, ENSG00000255330, KDM1A, STOML2, TRMT2A, RAMP1, EGFL8, EFNB1,
EOMES, OAZ1, PKNOX1, DBI, PCLO, ZNF891, ZNF213, PPP1R3E, ISCA2, KNG1, SLC4A4, PROKR2, HTR1E, RNF115, TMEM144, APPL1, FGF13, NRF1, DMAP1, GPX7, LMO3, ICA1L, OASL, KLF12, ZDHHC22,
DOK6, SCG3, EPN2, SMNDC1, XPO4, UNC80, ZFYVE9, ENSG00000241489, WAS, RNF130, PEMT, KLK10, CPSF6, PLA2G2A, STK25, MICU3, PSME1, ARMCX3, MPPED1, CSTF3, CTC1, TBC1D2B, DNAAF9, DDX28, RTF2,
PRRT1B, PIAS4, PTGES3, ENSG00000271741, DLEU7, THBD, ITGA4, FBXO9, FGD3, PPP1R3D, MICAL1, TTLL9, FOCAD, MCTS1, ST8SIA4, NSMCE3, ZNF236, NAPEPLD, SLC4A11, ENSG00000269547, TTC32, EIF3A, ZNF587B, OSBPL11, KRTAP5-1,
ST6GALNAC6-1, CPQ, WIPI1, SLITRK3, BRMS1L, TOMM40, SRGN, C19orf12, ENSG00000260342, MED20, ICAM5, SPECC1L-ADORA2A, RPE, BRD3, DLK2, ITGB8, IFT46, TM6SF1, NXPH1, PCDHGA11, LMBRD1, ANKRD44, GLUL, DCK, ZFC3H1,
MYO15B, MINDY3, ESD, TAF9B, LRIT3, FCHO2, SAYSD1, ENSG00000250349, TMEM168, C9orf78, STARD9, SLC16A6, ENSG00000203546, ZG16B, RNF207, EXOC2, BNIP1, GAS7, IKZF4, OLFML2B, GYPC, AMFR, ZNF174, NOXRED1, H2AC6,
ART1, OXTR, BTBD1, MTARC1, MME, SEZ6L, ZBTB18, C2orf72, UXS1, CSPG5, IER5, TPPP3, GPR12, MAPK8IP2, UBA5, ZNF35, CFAP90, CNP, DENND10, ZNF770, C1orf74, ITFG1, NCR3LG1, INTS10, TMEM207,
TSNAX-DISC1, FAF1, TAFA5, BCL6, IRAK3, DCUN1D4, NMNAT2, EFL1, STARD3, UTP18, WHRN, CENPV, RSRP1, TYW5, TMEM131, SLC25A46, CADM2, C5, CHMP4C, DCPS, SIN3B, CENPU, SCG5, BRI3BP, PIWIL2,
PIP4K2A, HNF1A, IFT88, TMEM276-ZFTRAF1, PARP3, ECT2, PFDN6, AP3M2, NUDT16L1, FAM131B, GKAP1, STK3, SLC25A23, ATP5PO, SLC9B2, RFX4, NECAB3, IFT20, ARHGDIG, MACIR, CTSS, CDC42BPA, SLC35B3, LOC128092246, CARMIL3,
LOX, MOG, LRRC3B, INTS11, TFF1, GTF2IRD2B, MRS2, FBXL16, PTER, SEC61A2, ZNF107, MSLN, MTMR1, KIF4A, CCNL2, GAD2, KCTD9, PRDX1, USP20, NSDHL, LCA5, SERPINC1, KCNT2, LIN7A, ENSG00000266953,
NEDD4L, RBP4, VPS53, RABEP1, MPP3, SEPTIN10, PRXL2A, WASF1, PJA2, ENSG00000284431, SSR4, DOP1A, ART3, RFWD3, FANCF, KAZALD1, MCAT, LRFN5, NCAPG2, SULT2B1, RBKS, USPL1, SETBP1, PDE1C, RNF141,
IDS, AXL, ACO2, FN3KRP, FRY, BAZ1A, ZNF862, DHRS1, PTPRQ, AFDN, CPAP, LPP, SORBS1, GPR85, LPAR5, TAPT1, EVI5L, DDX21, PDPN, AKIP1, DRC11, RALGAPA2, RABGAP1L, HNRNPM, ENSG00000285816,
SLC4A10, DNAJC30, WTAP, DPM3, MYL6B, CD82, DLG4, SDC1, ATP2A3, RCAN2, STRIP2, HGD, PCDHGA9, TDP1, SEC13, GNG5, PLXNA4, EME2, RGPD8, TPP1, ENSG00000268361, RBM12B, HDAC2, GPRASP2, ANKRD30B,
RAPGEF6, SLC43A3, FNTB, ANK2, RALGPS1, IBA57, MAGI2, TTYH1, NTRK3, SNX29, ZNF16, UBL4A, SLC12A4, ZNF649, HS3ST2, ETHE1, CMC1, APBB3, ENSG00000124593, C5orf34, LRP1B, LPCAT3, LONRF2, NEUROG2, FZR1,
PAQR8, CSTB, ENSG00000285218, AFF2, CREB1, TLR4, SNRPN, ERCC5, GLT1D1, MSH3, BPHL, TRNP1, SMAD6, RADX, CYLD, H2AC18, PRR13, KLHL24, ADAD2, PRKAR2B, HIRIP3, PCDHGA6, ZMYM3, TTBK1, GBE1,
MPC1, FAM219B, PLCXD3, CYP4V2, VIPAS39, F2RL3, GRM3, RNASE6, CHSY3, ZNF606, PSTPIP2, PHF20L1, HDAC6, ENSG00000270149, MAP3K7CL, CLIP3, ERBB4, ENSG00000289027, LYRM9, ARVCF, EVI2A, EYA4, MINAR1, DDX1, KBTBD8,
SHROOM4, C6orf132, ZNF296, DPYSL4, MND1, IGF2BP3, FANCI, FBN3, PPP6R2, TRIM47, CEP72, ARHGEF15, RBFOX1, SMIM17, ABCA4, FAM32A, COL4A2, ETFDH, TBCE, DENND5B, CLCN2, FAM241B, SPC24, SLC33A2, RELA,
TYRO3, SCFD2, HCRTR2, SEMA3D, GFM1, TMEM115, MID2, HHLA2, DDX59, NEK2, PNPLA7, KRT38, DNAJC28, ENSG00000273398, GPC2, PPIC, FGGY, NMNAT1, ISLR, SAR1A, SNAP23, GTF2F2, RLIM, PET117, RASGRP3,
TIGD1, BBS1, PI15, NAALAD2, TULP3, HTR1F, DZIP3, HLTF, ZNF280D, RAPGEF3, CBLB, PRKCZ, ITGA1, ZNF766, HERPUD2, NDUFAF8, KLHL7, ZSWIM8, FXYD6, WASHC2A, ZKSCAN8, ST6GALNAC2, NRN1, CES4A, TMEM158,
SCFD1, CYB5R1, CNTF, TBC1D4, BUD13, OLFML2A, EVC, FIS1, PC, UBE2T, SCLY, IMPA2, CSTF2, LMCD1, C1QTNF5, FAABTP, GSS, EPS15, IKZF2, MAP3K10, ACRBP, ENTREP2, MAP2, C3orf70, HTR4,
TSPAN5, REV1, NOG, IL1A, ESAM, KIAA1586, TRHDE, CDH8, RWDD2A, ECHS1, MIER3, METTL9, DOCK11, MTRFR, CST3, ENSG00000288710, TBC1D15, LURAP1, AMPH, ENSG00000256206, ARMCX5-GPRASP2, RFX3, CSRNP2, IL11RA, NPTXR,
ARHGAP8, SLC37A2, P2RY2, ENSG00000285901, SLC8A1, TMEM223, CDH13, TCTN2, RASAL2, RBM27-POU4F3, ITPRIPL2, DACH1, ENSG00000259132, SFRP1, HLA-DPB1, CMPK1, PCDHA1, GAD1, AGA, AK5, MIMS1, SCAPER, VPS41, ENSG00000266997, TMEM92,
HTATSF1, CRLS1, MLPH, ENSG00000259371, ZNF140, PSPC1, LRRC2, CYRIA, VWA2, PCDHB11, KLF3, MTHFD2L, DIRAS3, COCH, ENSG00000273154, SLC12A8, PCDHGA5, LOXL4, FAM111A, SMIM43, CISH, ENSG00000259522, SKP2, IFITM2, VPS11,
REPS2, CCNA1, SLC41A3, DCAF16, PDZD7, MAMLD1, PLK4, TMT1B, LIFR, ACP6, PRR16, NEIL3, PGGHG, GASK1B, NIT2, TTC4, CAMK1, PCK1, NCAPH2, PELI2, FOLR1, KCNS1, AGBL5, TBCC, ENSG00000288698,
DNAJC22, GRIK3, APC2, MYO7A, CSGALNACT1, SPRYD7, ARL6IP5, TSPAN8, TRPM2, MEN1, GYG1, STRADA, NDN, SDHAF1, CHST11, PPP1R21, NEDD9, KBTBD11, DUSP15, DUSP18, GNPTAB, CRYM, RLF, PRLR, ADGRG7,
UQCRC1, ALDH9A1, ALG9, TMEM176B, CADM3, KLHDC7A, TMEM242, LMTK3, FKTN, EMILIN2, H4C1, AMIGO3, PLD1, ASTN1, UGGT2, TBC1D22A, ENSG00000289517, RAB29, PTGES, CRISPLD1, POLR2I, RANBP17, TMEM175, CHGA, GET1-SH3BGR,
PCDHB3, USP9Y, SFRP5, CEP15, ZBTB24, GJC2, ACAD11, C3orf18, DUSP28, CILK1, WDR27, SCLT1, OR1J2, CCDC92B, ABCA12, FITM2, CNOT10, RHOH, NR2C1, LRRC42, LAGE3, AKTIP, ZNF449, ENSG00000288591, FAM204A,
ENSG00000287694, FERRY3, RMND5A, ENSG00000255439, SLC10A7, FRRS1L, HS3ST5, NUDT11, VAMP5, KCNV1, FAM135B, EPHB1, TGS1, SLFN12, ENSG00000267261, ATP10D, KCNH8, GDF5, INO80B, MAGEE1, PKP2, EXOC1, RAB3C, RPS23, ENSG00000248751,
TNN, HOXC11, USP40, GPSM1, PAIP2, TMCO6, EMX1, NARS2, MOCOS, HDAC4, DLG1, PLA2G4B, UNC93B1, ABRACL, NUDT22, SNRNP70, ZFP91-CNTF, TMEM87B, SYT11, HECTD2, CERS5, TANK, USP1, CTR9, ACVRL1,
DISP3, CLEC2D, CD163L1, PTPRB, KCNAB1, LRPAP1, SURF1, UGT1A4, SAP18, ITPK1, FAM241A, DNAJC3, ATP8A1, DHX29, XYLB, ENSG00000277971, TTF1, SFI1, CACNA1C, SCN3A, ZNF569, AFG2B, UBA3, GPATCH3, ZC2HC1A,
KRR1, MSANTD3-TMEFF1, CPA2, ABCA1, HPCAL1, TAF1C, AMN1, ZNF185, PDGFRB, ATXN7L1, ZNF8, NOL10, RPAP3, KCNA3, ALKBH8, NEFM, PPM1K, NMT2, ARK2C, PLEKHG3, RAP2A, TMEM67, TOGARAM1, ABHD16A, ANO4,
CCDC93, AKAP6, C17orf113, SLC1A1, UNC5D, ARHGEF10L, KIAA1958, PIGZ, CCT6A, TIGD4, FBXO6, HYLS1, SHPRH, PELI3, MYL9, IFT54, BMF, TAFAZZIN, CEP68, COLEC12, NOVA2, MAP3K3, SLC25A14, CCDC112, LCP2,
MRNIP, UBE2V2, NQO1, SH3GL2, SLC38A12, CHRNB2, LHPP, TNFSF15, KYNU, PMAIP1, GEN1, BIRC3, PRR18, PWWP3B, ZNF385B, BTN3A2, THOC1, WDR76, SEPSECS, ZBTB35, CDKN2D, HADHB, HTRA1, MRPS31, AFP,
NLGN4X, AP1S2, AGFG2, VPS33A, VWA8, BACE1, NETO1, CACNA1D, IL17RE, SCHIP1, METTL25B, EFHD1, PAF1, DLST, NDUFB11, SNTG1, DTNA, LYNX1, ENSG00000289724, TUG1, TSPYL5, EXOSC2, TNFAIP6, PCBD2, PTH1R,
LRRC28, RPS27A, ZNF385D, MDFI, TMEM69, MVB12B, KCNB2, OPRL1, PRUNE2, GPR137C, STK4, TRABD, GTF2I, DENND4A, GTF2H3, SAXO6, TRAM1, XYLT1, SYF2, HUS1, ZNF337, TSPAN12, MRPS18A, SMOC2, NDRG3,
MEFV, TST, A4GALT, DYNC2I1, LBP, CDK5RAP3, EMC2, MUC16, RBFA, PALM, CBLL1, SLC6A1, F8, RAB5IF, ESRRG, EDA, ENSG00000283782, GPR179, PDE1B, FBXW11, MRPL35, BTF3L4, CALN1, TIMM17B, PGBD4,
METTL1, LIMCH1, NT5C3A, STUM, ADAMTS17, C1QL1, MTFMT, TMC7, GRM5, RPA3, SLC51A, NEUROD6, DBR1, SMIM10L3, PDE5A, ADPRH, DIAPH3, SCML2, SFXN2, TMEM184C, SLC5A11, VPS13B, ORM2, MED17, MIPEP,
RSRC2, GALNT10, SLC30A6, KCNE3, STRA6, PRSS37, RUFY2, ZDHHC20, TRIM23, NIPSNAP3B, SLC2A12, H3C13, ENSG00000288894, STAP2, TMEM272, ZNF24, BOC, SYK, SAP130, PNRC1, HARBI1, MBOAT1, PUS7, ERCC6L, PTCRA
